Muscle Twitches
Homo sapiens, Harmonizome dataset DisGeNET Gene-Phenotype Associations

Link: https://www.disgenet.org/browser/0/1/0/C2169806
Set type: phenotype
Association: gene-phenotype associations curated from genetic association studies
Measurement: genetic association by data aggregation from genome-wide association and other genetic association studies

Genes (26):
ALDH1A1, ATP7B, BECN1, BRCA1, CD24, CD44, ECT2, EZH2, F10, GNA13, HCN4, KCNE1, MAP2K7, NFATC2, NOS2, PHIP, PNKD, PPARG, PRKCI, PROM1, SIX1, SMARCA2, SQSTM1, STAT3, TPH2,
VIM
